# Mical2

Organism: Mus musculus
Source: miEAA, NPInter mature

microRNAs (7):
- mmu-miR-17-3p
- mmu-miR-1960
- mmu-miR-20b-3p
- mmu-miR-2861
- mmu-miR-693-3p
- mmu-miR-743b-3p
- mmu-miR-744-3p
